Gene set: negative regulation of mitotic cell cycle phase transition (GO:1901991)
Species: Drosophila melanogaster
Database: FlyEnrichr library GO Biological Process 2018
Set type: genes annotated to a Gene Ontology biological process

Genes (15):
- Aven (Apoptosis and caspase activation inhibitor)
- brm (brahma)
- CycA (Cyclin A)
- CycG (Cyclin G)
- dap (dacapo)
- E2f2 (E2F transcription factor 2)
- Egfr (Epidermal growth factor receptor)
- Mad (Mothers against dpp)
- mor (moira)
- Rbf (Retinoblastoma-family protein)
- Rbf2 (Retinoblastoma-family protein 2)
- smo (smoothened)
- Sos (Son of sevenless)
- Xpd (Xeroderma pigmentosum D)
- Z600 (Z600)
